microRNA set: IGSF8
Species: Homo sapiens
Database: miEAA, miRTarBase mature

microRNAs (56):
- hsa-miR-4645-5p
- hsa-miR-6760-5p
- hsa-miR-4779
- hsa-miR-1296-3p
- hsa-miR-6500-5p
- hsa-miR-4742-5p
- hsa-miR-6781-5p
- hsa-miR-6778-5p
- hsa-miR-1233-5p
- hsa-miR-7106-5p
- hsa-miR-4633-3p
- hsa-miR-6877-5p
- hsa-miR-3689a-3p
- hsa-miR-4673
- hsa-let-7b-5p
- hsa-miR-4728-5p
- hsa-miR-92b-3p
- hsa-miR-3671
- hsa-miR-8085
- hsa-miR-6133
- hsa-miR-432-5p
- hsa-miR-6874-5p
- hsa-miR-4510
- hsa-miR-1229-5p
- hsa-miR-4520-3p
- hsa-miR-6873-5p
- hsa-miR-6883-5p
- hsa-miR-6804-5p
- hsa-miR-744-5p
- hsa-miR-6847-5p
- hsa-miR-6799-5p
- hsa-miR-6077
- hsa-miR-7-5p
- hsa-miR-3689b-3p
- hsa-miR-3689c
- hsa-miR-6127
- hsa-miR-1273h-5p
- hsa-miR-6785-5p
- hsa-miR-6129
- hsa-miR-6130
- hsa-miR-4487
- hsa-miR-4727-3p
- hsa-miR-30b-3p
- hsa-miR-149-3p
- hsa-miR-3158-3p
- hsa-miR-3138
- hsa-miR-4685-5p
- hsa-miR-198
- hsa-miR-6731-5p
- hsa-miR-6780a-5p
- hsa-miR-4743-5p
- hsa-miR-3132
- hsa-miR-6779-5p
- hsa-miR-6861-5p
- hsa-miR-4721
- hsa-miR-197-5p
